abnormal nasal mucosa goblet cell morphology
Mus musculus, Mouse Genome Informatics, Mammalian Phenotype annotations of single-gene genotypes

any structural anomaly of the cells lining the nasal epithelium that produce and secrete mucins

Identifier: MP:0002262
Synonyms: abnormal goblet cells of the nasal mucosa morphology
Parent terms: is a abnormal nasal mucosa morphology

Genes whose perturbation gives this phenotype (1):
- Gmnc (geminin coiled-coil domain containing): Gmnc<tm1.1Strc>/Gmnc<tm1.1Strc> PMID:26933123
